# positive regulation of type B pancreatic cell proliferation

Organism: Mus musculus
Source: Gene Ontology annotations
Aspect: biological process
Evidence codes: IEA electronic annotation; IMP mutant phenotype; ISO sequence orthology

Any process that activates or increases the frequency, rate or extent of type B pancreatic cell proliferation.

Genes annotated directly (3):
- Cartpt (CART prepropeptide): involved in, ISO; IEA
- Ptprn (protein tyrosine phosphatase receptor type N): involved in, IMP PMID:18178618; ISO
- Reg1 (regenerating islet-derived 1): involved in, ISO; IEA

Identifier: GO:1904692
Synonyms: positive regulation of pancreatic B cell proliferation; positive regulation of pancreatic beta cell proliferation; up regulation of pancreatic B cell proliferation; up regulation of pancreatic beta cell proliferation; up regulation of type B pancreatic cell proliferation; up-regulation of pancreatic B cell proliferation
Parent terms: is a positive regulation of epithelial cell proliferation; is a regulation of type B pancreatic cell proliferation
Regulates: positively regulates type B pancreatic cell proliferation
